Kinase: CAMK1G (calcium/calmodulin dependent protein kinase IG)
Species: Homo sapiens
Database: KEA3, mentha library
Content: binding partners from mentha

Interacting proteins (6):
CAMK1D, CDC45, HSP90AB1, ZBTB44, HSP90AA1, RFWD3
